# N-acetylglucosamine-6-phosphate deacetylase activity

Organism: Homo sapiens
Source: Gene Ontology annotations
Aspect: molecular function
Evidence codes: IBA biological aspect of ancestor; IDA direct assay; IEA electronic annotation; IMP mutant phenotype; TAS traceable author statement

Catalysis of the reaction: H2O + N-acetyl-D-glucosamine 6-phosphate = acetate + D-glucosamine 6-phosphate.

Genes annotated directly (1):
- AMDHD2 (amidohydrolase domain containing 2): enables, IDA PMID:22692205; IDA PMID:35229715; IMP PMID:35229715; TAS; 2 more

Identifier: GO:0008448
Parent terms: is a hydrolase activity, acting on carbon-nitrogen (but not peptide) bonds, in linear amides; is a deacetylase activity
